Organism: Homo sapiens
Source: Rat Genome Database disease ontology annotations
Evidence codes: IAGP association of genotype and phenotype; ISO sequence orthology

Genes annotated directly (2):
- SASH3 (SAM and SH3 domain containing 3): IAGP from ClinVar PMID:25741868
- TLR2 (toll like receptor 2): ISO PMID:16239543

Further genes annotated to more specific terms (1):
NFKB1

Disease: Brain Abscess
A circumscribed collection of purulent exudate in the brain, due to bacterial and other infections. The majority are caused by spread of infected material from a focus of suppuration elsewhere in the body, notably the PARANASAL SINUSES, middle ear (see EAR, MIDDLE); HEART (see also ENDOCARDITIS, BACTERIAL), and LUNG. Penetrating CRANIOCEREBRAL TRAUMA and NEUROSURGICAL PROCEDURES may also be associated with this condition. Clinical manifestations include HEADACHE; SEIZURES; focal neurologic deficits; and alterations of consciousness. (Adams et al., Principles of Neurology, 6th ed, pp712-6)
Identifier: DOID:9008595
Synonyms: Brain Abscesses; Cerebral Abscess; Cerebral Abscesses; Child Brain Abscess; Multiple Brain Abscess; Multiple Brain Abscesses
Parent terms: is a Central Nervous System Infections; is a Abscess; is a brain disease
Child terms with annotated genes: Cerebral Toxoplasmosis (1)
